short-rib thoracic dysplasia 18 with polydactyly
Drosophila melanogaster, Alliance of Genome Resources disease annotations

An asphyxiating thoracic dystrophy that has material basis in homozygous mutation in the IFT43 gene on chromosome 14q24.

Identifier: DOID:0080293
Synonyms: SRTD18
Parent terms: is a asphyxiating thoracic dystrophy; is a autosomal recessive disease
Evidence codes: IEA electronic annotation

Associated genes (1):
- IFT43 (Intraflagellar transport 43): implicated via orthology, IEA based on IFT43 (Hsa)
